Organism: Drosophila melanogaster
Source: Gene Ontology annotations
Aspect: molecular function
Evidence codes: IDA direct assay; IEA electronic annotation

Genes annotated directly (1):
- nvd (neverland): enables, IDA PMID:31521708; IEA

GO term: cholesterol 7-desaturase [NAD(P)H] activity
Catalysis of the reaction: cholesterol + H+ + NAD(P)H + O2 = 7-dehydrocholesterol + 2 H2O + NAD(P)+.
Identifier: GO:0170056
Synonyms: C-7 cholesterol dehydrogenase; cholesterol 7,8-dehydrogenase
Parent terms: is a sterol desaturase activity
